Compound: OSAJIN
Species: Homo sapiens
Database: DGIdb

Targets (5):
- EHMT2 (euchromatic histone lysine methyltransferase 2): DTC
- ATXN2 (ataxin 2): DTC
- SMAD3 (SMAD family member 3): DTC
- ALDH1A1 (aldehyde dehydrogenase 1 family member A1): DTC
- MAPT (microtubule associated protein tau): DTC
